translation pathway
Rattus norvegicus, Rat Genome Database Pathway Ontology annotations

The series of events governing the processes whereby mRNA is translated into a polypeptide chain. Post-translational modifications often accompany the formation of the final, mature protein. Translation involves initiation, elongation and termination steps and is dependent upon the availability of aminoacyl-tRNA and mature ribosomes.

Identifier: PW:0000101
Parent terms: is a pathway pertinent to DNA replication and repair, cell cycle, maintenance of genomic integrity, RNA and protein biosynthesis
Child terms with annotated genes: translation initiation pathway (35); translation elongation pathway (3); translation termination pathway (5); ribosome biogenesis pathway (185); aminoacyl-tRNA biosynthetic pathway (36)
Evidence codes: ISO sequence orthology

Genes annotated directly (80):
- Fau (FAU ubiquitin like and ribosomal protein S30 fusion): ISO PMID:23636399
- Rpl10 (ribosomal protein L10): ISO PMID:23636399
- Rpl10a (ribosomal protein L10A): ISO PMID:23636399
- Rpl11 (ribosomal protein L11): ISO PMID:23636399
- Rpl12 (ribosomal protein L12): ISO PMID:23636399
- Rpl13 (ribosomal protein L13): ISO PMID:23636399
- Rpl13a (ribosomal protein L13A): ISO PMID:23636399
- Rpl14 (ribosomal protein L14): ISO PMID:23636399
- Rpl15 (ribosomal protein L15): ISO PMID:23636399
- Rpl17 (ribosomal protein L17): ISO PMID:23636399
- Rpl18 (ribosomal protein L18): ISO PMID:23636399
- Rpl18a (ribosomal protein L18A): ISO PMID:23636399
- Rpl19 (ribosomal protein L19): ISO PMID:23636399
- Rpl21 (ribosomal protein L21): ISO PMID:23636399
- Rpl22 (ribosomal protein L22): ISO PMID:23636399
- Rpl23 (ribosomal protein L23): ISO PMID:23636399
- Rpl23a (ribosomal protein L23A): ISO PMID:23636399
- Rpl24 (ribosomal protein L24): ISO PMID:23636399
- Rpl26 (ribosomal protein L26): ISO PMID:23636399
- Rpl27 (ribosomal protein L27): ISO PMID:23636399
- Rpl27a (ribosomal protein L27A): ISO PMID:23636399
- Rpl28 (ribosomal protein L28): ISO PMID:23636399
- Rpl29 (ribosomal protein L29): ISO PMID:23636399
- Rpl3 (ribosomal protein L3): ISO PMID:23636399
- Rpl30 (ribosomal protein L30): ISO PMID:23636399
- Rpl31 (ribosomal protein L31): ISO PMID:23636399
- Rpl32 (ribosomal protein L32): ISO PMID:23636399
- Rpl34 (ribosomal protein L34): ISO PMID:23636399
- Rpl35 (ribosomal protein L35): ISO PMID:23636399
- Rpl35a (ribosomal protein L35A): ISO PMID:23636399
- Rpl36 (ribosomal protein L36): ISO PMID:23636399
- Rpl36a (ribosomal protein L36A): ISO PMID:23636399
- Rpl37 (ribosomal protein L37): ISO PMID:23636399
- Rpl37a (ribosomal protein L37A): ISO PMID:23636399
- Rpl37l1 (ribosomal protein L37-like 1): ISO PMID:23636399
- Rpl38 (ribosomal protein L38): ISO PMID:23636399
- Rpl39 (ribosomal protein L39): ISO PMID:23636399
- Rpl4 (ribosomal protein L4): ISO PMID:23636399
- Rpl5 (ribosomal protein L5): ISO PMID:23636399
- Rpl6 (ribosomal protein L6): ISO PMID:23636399
- Rpl7 (ribosomal protein L7): ISO PMID:23636399
- Rpl7a (ribosomal protein L7A): ISO PMID:23636399
- Rpl8 (ribosomal protein L8): ISO PMID:23636399
- Rpl9 (ribosomal protein L9): ISO PMID:23636399
- Rplp0 (ribosomal protein lateral stalk subunit P0): ISO PMID:23636399
- Rplp1 (ribosomal protein lateral stalk subunit P1): ISO PMID:23636399
- Rplp2 (ribosomal protein lateral stalk subunit P2): ISO PMID:23636399
- Rps10 (ribosomal protein S10): ISO PMID:23636399
- Rps11 (ribosomal protein S11): ISO PMID:23636399
- Rps12 (ribosomal protein S12): ISO PMID:23636399
- Rps13 (ribosomal protein S13): ISO PMID:23636399
- Rps14 (ribosomal protein S14): ISO PMID:23636399
- Rps15 (ribosomal protein S15): ISO PMID:23636399
- Rps15a (ribosomal protein S15a): ISO PMID:23636399
- Rps16 (ribosomal protein S16): ISO PMID:23636399
- Rps17 (ribosomal protein S17): ISO PMID:23636399
- Rps18 (ribosomal protein S18): ISO PMID:23636399
- Rps19 (ribosomal protein S19): ISO PMID:23636399
- Rps2 (ribosomal protein S2): ISO PMID:23636399
- Rps20 (ribosomal protein S20): ISO PMID:23636399
- Rps21 (ribosomal protein S21): ISO PMID:23636399
- Rps21-ps1 (ribosomal protein S21, pseudogene 1): ISO PMID:23636399
- Rps23 (ribosomal protein S23): ISO PMID:23636399
- Rps24 (ribosomal protein S24): ISO PMID:23636399
- Rps25 (ribosomal protein s25): ISO PMID:23636399
- Rps26 (ribosomal protein S26): ISO PMID:23636399
- Rps27 (ribosomal protein S27): ISO PMID:23636399
- Rps27a (ribosomal protein S27a): ISO PMID:23636399
- Rps28 (ribosomal protein S28): ISO PMID:23636399
- Rps29 (ribosomal protein S29): ISO PMID:23636399
- Rps3 (ribosomal protein S3): ISO PMID:23636399
- Rps3a (ribosomal protein S3a): ISO PMID:23636399
- Rps4x (ribosomal protein S4, X-linked): ISO PMID:23636399
- Rps5 (ribosomal protein S5): ISO PMID:23636399
- Rps6 (ribosomal protein S6): ISO PMID:23636399
- Rps7 (ribosomal protein S7): ISO PMID:23636399
- Rps8 (ribosomal protein S8): ISO PMID:23636399
- Rps9 (ribosomal protein S9): ISO PMID:23636399
- Rpsa (ribosomal protein SA): ISO PMID:23636399
- Uba52 (ubiquitin A-52 residue ribosomal protein fusion product 1): ISO PMID:23636399

Further genes annotated to more specific terms (184):
1700009N14Rikl Aars1 Aars2 Abce1 Afg2a Bms1 Bop1 Bysl C1d Cars1 Csnk1d Csnk1e Csnk2a1 Csnk2a2 Csnk2b Dars1 Dars2 Ddx10 Ddx18 Ddx24 Ddx56 Dhx15 Dhx29 Dhx37 Dis3
Dkc1 Ears2 Eef1a1 Eef1b2 Eef2 Efl1 Eif1 Eif1a Eif1ax Eif2b1 Eif2b2 Eif2b3 Eif2b4 Eif2b5 Eif2s1 Eif2s2 Eif2s3 Eif3a Eif3b Eif3c Eif3d Eif3e Eif3f Eif3g Eif3h
Eif3i Eif3j Eif3k Eif3l Eif3m Eif4a1 Eif4a2 Eif4b Eif4e Eif4g1 Eif4g2 Eif4h Eif5 Eif5b Eif6 Emg1 Eprs1 Eri1 Etf1 Exosc10 Exosc5 Fars2 Farsa Farsb Fbl
Fbll1 Fcf1 Gar1 Gars1 Gnl2 Gnl3 Gnl3l Gspt1 Gtpbp4 Hars1 Hbs1l Heatr1 Iars1 Imp3 Imp4 Kars1 Lars1 Lars2 Lsg1 Ltv1 Mars1 Mars2 Mdn1 Mphosph10 Mtfmt
Mtrex Nars1 Nars2 Nhp2 Nmd3 Nob1 Nol12 Nop10 Nop56 Nop58 Nup214 Nup88 Nvl Nxf1 Nxf3 Nxf7 Nxt1 Nxt2 Pabpc1 Pals2 Pars2 Pdcd11 Pelo Pes1 Pno1
Pop1 Pop4 Pop5 Pop7 Prkcb Pwp2 Qars1 Rack1 Ran Rars1 Rars2 Rasl2-9 Rbm28 Rcl1 Rexo1 Rexo1l1-ps1 Rexo2 Rexo5 Riok1 Riok2 Riok3 Rpp25 Rpp30 Rpp38 Rpp40
Rps27l Rps4x-ps13 Rrp12 Rrp7a Sars1 Sars2 Sbds Snu13 Snu13l1 Taf9 Tars1 Tars2 Tars3 Tbl3 Tcof1 Utp14a Utp15 Utp18 Utp23 Utp4 Utp6 Vars1 Vars2 Wars1 Wars2
Wdr3 Wdr43 Wdr75 Xpo1 Xpo5 Xrn1 Xrn2 Yars1 Yars2
